Organism: Rattus norvegicus
Source: Gene Ontology annotations
Aspect: biological process
Evidence codes: ISO sequence orthology

Genes annotated directly (1):
- Sema3a (semaphorin 3A): involved in, ISO

GO term: neural crest cell migration involved in sympathetic nervous system development
Any neural crest cell migration that is involved in sympathetic nervous system development.
Identifier: GO:1903045
Parent terms: is a neural crest cell migration involved in autonomic nervous system development; part of sympathetic nervous system development
